ZFP28 (Homo sapiens): relations recorded in MSigDB transcription factor motif sets

ZFP28 has its expression controlled by FOXC1; JUN.